# CoA-dependent peptidyl-lysine N6-myristoyltransferase activity

Organism: Danio rerio
Source: Gene Ontology annotations
Aspect: molecular function
Evidence codes: IEA electronic annotation

Catalysis of the reaction: L-lysyl-[protein] + tetradecanoyl-CoA = CoA + H+ + N(6)-tetradecanoyl-L-lysyl-[protein].

Genes annotated directly (1):
- nmt2 (N-myristoyltransferase 2): enables, IEA

Identifier: GO:0140770
Parent terms: is a peptidyl-lysine N6-myristoyltransferase activity
